Organism: Macaca mulatta
Source: Gene Ontology annotations
Aspect: molecular function
Evidence codes: IBA biological aspect of ancestor; IEA electronic annotation

Genes annotated directly (1):
- ITPK1 (inositol-tetrakisphosphate 1-kinase): enables, IEA; IBA

GO term: inositol-1,3,4-trisphosphate 5-kinase activity
Catalysis of the reaction: 1D-myo-inositol 1,3,4-trisphosphate + ATP = 1D-myo-inositol 1,3,4,5-tetrakisphosphate + ADP + H+.
Identifier: GO:0052726
Synonyms: inositol 1,3,4-trisphosphate 5-kinase activity
Parent terms: is a inositol trisphosphate kinase activity
